# photoreceptor cell development (GO:0042461)

Organism: Drosophila melanogaster
Source: FlyEnrichr library GO Biological Process GeneRIF Predicted zscore
Set type: genes predicted for the term from their co-expression with genes already linked to it

Genes (55):
PKD Nep3 modSP ewg Dad Khc-73 shot Shal Dys rdgB Wdr62 dally Mhcl norpA PlexB wit 18w Nrx-IV Lrrk vari Sema2b Pcf11 futsch dlg1 Syt4
Ncc69 Blimp-1 Pkn rg beta-Spec Syn crb siz unc-13 scrib ths lap Fbxl4 wnd bchs esn sdt Egfr Lar Ace Cadps Cad96Ca tsl Nf1 Dab
Cds stmA Sik2 unc-104 Cow
